GO term: cellular response to vitamin B1
Species: Candida tropicalis MYA-3404
Database: Gene Ontology annotations
Description: Any process that results in a change in state or activity of a cell (in terms of movement, secretion, enzyme production, gene expression, etc.) as a result of a vitamin B1 stimulus.
Identifier: GO:0071301
Synonyms: cellular response to thiamin; cellular response to thiamine
Parent terms: is a response to vitamin B1; is a cellular response to vitamin; is a cellular response to alcohol; is a cellular response to nitrogen compound
Aspect: biological process
Evidence codes: IEA electronic annotation

Genes annotated directly (1):
- PDC2 (Pdc2p): acts upstream of or within, IEA
